# Priapism

Organism: Homo sapiens
Source: Harmonizome dataset DISEASES Text-mining Gene-Disease Association Evidence Scores 2025
Set type: disease
Association: gene-disease associations from automated text-mining of biomedical literature
Measurement: association by text-mining

A peripheral vascular disease characterized by blood trapped in the penis that is unable to drain. (Human Disease Ontology, DOID_9286)

Genes (171):
PDE5A, OPRPN, HBB, NOS3, BCL11A, ARG2, SELP, ALDH7A1, ADORA2B, ARG1, NOS1, HBS1L, RHOA, TGFBR3, ADA, CYP3A4, EDN1, ICAM4, HBG2, HP, HTR2A, SMR3A, HBE1, HTR2C, KL,
VCAM1, MAOA, MIPEP, SELE, G6PD, KLF1, F3, ABL1, VWF, HPX, MAOB, HBG1, KLK3, NPR2, HTR1A, KCNMA1, VIP, BCR, SEPTIN8, CYP2D6, PRL, EPO, F2, OXT, HBD,
ALB, XDH, SMR3B, CD34, ICAM1, PRKG1, ITGAV, GPT, TGFB1, SEPTIN3, H6PD, SLC15A5, ADORA2A, CRP, ACE, MYB, HMOX1, UGT1A8, UGT1A10, IL6, UGT1A4, PPIG, PDE4A, SLC12A4, UGT1A6,
UGT1A7, TXLNB, UGT1A1, NAALADL2, SEPTIN6, IL1B, CYP2C9, TNF, ROCK1, KNG1, ADRA1D, RHCE, PLPPR5, ODC1, SCN8A, SLC35B1, ADK, NPPB, NCF1, ADORA1, CALM3, NT5E, KCNN4, AGT, SELPLG,
CYBB, F13A1, MYH14, CALML6, CALML4, CALML3, CALML5, CYP1A2, BCAM, CRB1, PRKACG, FOLH1, SERPINC1, SCN9A, SAR1A, PRKACA, HRH1, PRKACB, KRT7, HIF1A, NPTXR, CXCL8, STAR, NPR1, MTHFR,
PDE9A, JAK2, GPHRA, NPPC, PPP1R12A, ACE2, NCF2, KRT20, UGT2B4, GYPA, SCN3A, CYP2C19, ADRA1B, INS, UGT2B15, APOA1, UGT2B17, MME, UGT2B11, UGT2B7, UGT1A5, NR2C2, UGT2B28, UGT2A2, UGT2A3,
PLA2G2A, PIEZO1, GNRH1, UGT2B10, VASP, SHBG, NPRL3, PRKG2, CRISP1, OR51L1, SLC12A6, STPG3, SLC4A1, UGT1A9, UGT1A3, GPT2, ADORA3, PLG, CD36, CSF3, SCN4A
